Organism: Homo sapiens
Source: Enrichr library DisGeNET
Set type: genes associated with a disease
Resource: https://www.disgenet.org

Genes (9):
IGHD, IGFBP3, IGF1, GHR, STAT5B, EGF, PROP1, GH1, STAT5A

Set: Laron Syndrome
